# abolished actin cable assembly

Organism: Schizosaccharomyces pombe
Source: PomBase single-locus phenotype annotations

A cytokinesis phenotype observed in the vegetative growth phase of the life cycle in which the assembly of actin cables does not occur.

Genes whose perturbation gives this phenotype (1):
- cdc12 (cytokinetic formin Cdc12): cdc12-4A (amino_acid_mutation, Not assayed or wild type, Other) PMID:24115772

Identifier: FYPO:0003158
Synonyms: abolished actin cable assembly during vegetative growth; abolished formin-nucleated actin cable assembly; actin cable assembly abolished
Parent terms: is a abnormal actin filament organization during vegetative growth; is a abnormal actin cable organization
